Set: PMC11996883-jci-135-181659-s295.pdf-58-ARID3A_ARID3A
Species: Homo sapiens
Database: Harmonizome dataset Rummagene Transcription Factor Associations 2026
Study: PMC11996883
Set type: transcription factor
Association: gene-transcription factor associations from automated text-mining of biomedical literature
Measurement: association by text-mining

Genes (27):
BBC3, BRIP1, CDKN1C, CNOT6, DKC1, E2F1, ERCC1, FBXO5, H2AX, IGFBP5, JAK1, KDM4A, KSR2, MAP4K1, MTOR, NOP10, PARP2, POT1, RAB14, RHOA, RUVBL2, SOCS3, TBX2, TERF2IP, TMEM9B,
TRIM28, WRAP53
